Organism: Homo sapiens
Source: ScType database
Tissue: Thymus

Expressed markers (15):
LOX ASPN COL6A6 FGF18 MGP SCARA5 COL5A3 PLAC9 ISLR SFRP2 MMP2 COL1A2 COL3A1 DCN COL1A1

Cell type: Stromal cells, Thymus
